Organism: Rattus norvegicus
Source: NCI-Nature Pathway Interaction Database, Enrichment Map gene sets
Note: members projected from human orthologs

Genes (24):
Nck1, Vegfa, Akt1, Nrp1, Cd2ap, Nos3, Cav1, Mapk3, Prkaca, Ptpn11, Pik3r1, Mapk1, Rasa1, Shc2, Flt1, Prkca, Nrp2, Prkcb, Plcg1, Pdpk1, Hif1a, Hsp90aa1, Pgf, Cbl

Pathway: VEGFR1 specific signals
